Organism: Homo sapiens
Source: DISEASES (Jensen lab), knowledge channel; confidence from 1 to 5

Genes annotated directly: confidence 5, MedlinePlus (7):
AANAT NPM1 NUMA1 PML RARA STAT5B ZBTB16

Term: acute promyelocytic leukemia
An acute myeloid leukemia characterized by accumulation of promyelocytes in the bone marrow and by a translocation between chromosomes 15 and 17.
Identifier: DOID:0060318
Synonyms: acute myeloblastic leukaemia type 3; acute myeloblastic leukemia type 3; acute myeloid leukaemia M3; acute myeloid leukemia, M3; acute promyelocytic leukaemia; acute promyelocytic leukemias
Parent terms: is a acute myeloid leukemia
